Organism: Homo sapiens
Source: Enrichr library CellMarker 2024
Set type: marker genes of a cell type
Resource: http://bio-bigdata.hrbmu.edu.cn/CellMarker/

Genes (9):
CD4, CXCR6, FOXP3, IL17A, KLRB1, PTPRC, RORA, RORC, SLAMF6

Set: T Helper 17(Th17) Cell Intestine Human
